Disease: amelogenesis imperfecta type 1A
Species: Danio rerio
Database: Alliance of Genome Resources disease annotations
Description: An amelogenesis imperfecta that has material basis in heterozygous mutation in the beta-3 laminin gene (LAMB3) on chromosome 1q32.
Identifier: DOID:0110054
Synonyms: AI1A; AMELOGENESIS IMPERFECTA, HYPOPLASTIC TYPE IA; amelogenesis imperfecta, local hypoplastic form; AMELOGENESIS IMPERFECTA, TYPE IA; generalized microdontia; Hypoplastic type amelogenesis imperfecta
Parent terms: is a autosomal dominant disease; is a amelogenesis imperfecta
Evidence codes: IEA electronic annotation

Associated genes (1):
- lamb3 (laminin subunit beta 3): implicated via orthology, IEA based on LAMB3 (Hsa)
